Organism: Mus musculus
Source: Gene Ontology annotations
Aspect: biological process
Evidence codes: IBA biological aspect of ancestor; IEA electronic annotation; IGI genetic interaction; IMP mutant phenotype; ISO sequence orthology; ISS sequence or structural similarity; TAS traceable author statement

Genes annotated directly (28):
- Cd3g (CD3 antigen, gamma polypeptide): involved in, ISS; IEA; ISO
- Cep290 (centrosomal protein 290): acts upstream of or within, IMP (occurs in kidney medulla collecting duct epithelial cell) PMID:22832925
- Macf1 (microtubule-actin crosslinking factor 1): acts upstream of or within, IMP (occurs in endodermal cell) PMID:14636561
- Prickle1: involved in, IMP PMID:23913870
- Cdc42 (cell division cycle 42): involved in, TAS PMID:10954424
- Actr3 (ARP3 actin-related protein 3): acts upstream of or within, IGI with Actr2 (occurs in oocyte) PMID:21494665
- Clasp2 (CLIP associating protein 2): acts upstream of or within, IMP (occurs in fibroblast) PMID:17113391
- Carmil2 (capping protein regulator and myosin 1 linker 2): involved in, ISS; ISO
- Ctnna1 (catenin alpha 1): acts upstream of or within, IMP (occurs in neuroblast (sensu Vertebrata)) PMID:16543460
- Snap91 (synaptosomal-associated protein 91): involved in, ISO
- Syne2 (spectrin repeat containing, nuclear envelope 2): acts upstream of or within, IMP PMID:18477613
- Nphp3 (nephronophthisis 3 (adolescent)): acts upstream of or within, IMP (occurs in kidney medulla collecting duct epithelial cell) PMID:22832925
- Stk25 (serine/threonine kinase 25 (yeast)): acts upstream of or within, IMP (occurs in CNS neuron (sensu Vertebrata)) PMID:21111240
- Apc (APC, WNT signaling pathway regulator): involved in, ISO
- Gsk3b (glycogen synthase kinase 3 beta): involved in, ISO
- Ehbp1l1 (EH domain binding protein 1-like 1): acts upstream of or within, IMP PMID:37042948
- Dchs2 (dachsous cadherin related 2): involved in, IEA
- Dlg5 (discs large MAGUK scaffold protein 5): involved in, IEA
- Parva (parvin, alpha): involved in, IMP PMID:19798050
- Actr2 (actin related protein 2): acts upstream of or within, IGI with Actr3 (occurs in oocyte) PMID:21494665
- Lims1 (LIM and senescent cell antigen-like domains 1): acts upstream of or within, IMP (occurs in epiblast cell) PMID:15976450
- Carmil1 (capping protein regulator and myosin 1 linker 1): involved in, ISS
- Spint2 (serine protease inhibitor, Kunitz type 2): acts upstream of or within, IMP (occurs in chorioallantoic placenta) PMID:19592578 | involved in, IBA
- Fat1 (FAT atypical cadherin 1): acts upstream of or within, IMP PMID:15148305
- Pard3: involved in, TAS PMID:10954424; IEA
- Ift80 (intraflagellar transport 80): acts upstream of or within, IMP PMID:30683845
- Rpgrip1l (Rpgrip1-like): acts upstream of or within, IMP (occurs in kidney medulla collecting duct epithelial cell) PMID:22832925
- Actb (actin, beta): involved in, IEA; ISO

Genes annotated directly: involved in, IBA (22):
- Ankrd6 (ankyrin repeat domain 6)
- Asb15 (ankyrin repeat and SOCS box-containing 15)
- Asb3 (ankyrin repeat and SOCS box-containing 3)
- BC034090 (cDNA sequence BC034090)
- Fry (FRY microtubule binding protein)
- Fryl (FRY like transcription coactivator)
- Fscn1 (fascin actin-bundling protein 1)
- Fscn2 (fascin actin-bundling protein 2)
- Fscn3 (fascin actin-bundling protein 3)
- Mras (muscle and microspikes RAS)
- Pard6a
- Pard6b
- Pard6g
- Rac1 (Rac family small GTPase 1)
- Rac2 (Rac family small GTPase 2)
- Rac3 (Rac family small GTPase 3)
- Rerg (RAS-like, estrogen-regulated, growth-inhibitor)
- Rhobtb1 (Rho-related BTB domain containing 1)
- Rhobtb2 (Rho-related BTB domain containing 2)
- Rhog (ras homolog family member G)
- Rras (RAS oncogene related)
- Rras2 (RAS oncogene related 2)

Further genes annotated to more specific terms (174):
Alpk2, Amot, Amotl1, Amotl2, Ank3, Ankfn1, Aqp1, Arf4, Arf6, Arhgap35, Arhgef2, Arl14, Arpc5, Atn1, Bccip, Brsk1, Brsk2, Camsap3, Ccdc57, Ccdc66, Ccdc85c, Ccl19, Ccl21a, Ccl21b, Ccr7,
Cdk5rap2, Cdx2, Cenpa, Cfl1, Ckap5, Clasp1, Coro7, Crb1, Crb2, Crb3, Crk, Crkl, Crtam, Cyp26b1, Cyth1, Cyth3, Dctn1, Diaph3, Dlg1, Dlg2, Dlg3, Dock2, Dock7, Dst, Dynlt1b,
Enkd1, Ephb1, Exoc4, Ezr, Fam89b, Fbf1, Fermt1, Fez1, Fgf10, Fgf13, Foxf1, Foxj1, Frmd4a, Frmd4b, Gbf1, Gja1, Golph3, Gpsm1, Gpsm2, Hdac3, Hes1, Hes5, Hey1, Htt, Ift20,
Igf1r, Ilk, Inppl1, Itgb1, Jam3, Kat5, Kcnj8, Kcnq2, Kif26b, Kif2c, Lama1, Lhx2, Llgl1, Llgl2, Lmna, Lrrc7, Mad2l1, Map1b, Map2, Map4, Mapre1, Mark2, Mcph1, Misp, Mos,
Msn, Mtcl1, Myh9, Myo18a, Myo9a, Myo9b, Nckap1, Nckap1l, Ndc80, Nde1, Ndel1, Nek3, Nherf1, Nsfl1c, Numa1, Ooep, Ophn1, Pafah1b1, Pak1, Pals1, Pard3b, Parvb, Parvg, Patj, Pax6,
Pdcd6ip, Pdlim1, Phldb2, Pkd1, Pkhd1, Plk1, Prickle2, Prkci, Prkcz, Ptk7, Rab10, Rab11fip2, Rhoa, Rhoj, Rhoq, Rhou, Rhov, Sapcd2, Scrib, Sdccag8, Sh3bp1, Shh, Sipa1l3, Ska1, Ska2,
Ska3, Slc9a6, Spag5, Spag6l, Spdl1, Spry1, Spry2, Stk11, Syne4, Tcf15, Tcirg1, Traf3ip2, Tsc2, Ttc8, Ubxn2b, Ust, Vangl2, Wdr1, Wee1, Wnt11, Wnt5a, Wnt7a, Wnt7b, Zw10

GO term: establishment or maintenance of cell polarity
Any cellular process that results in the specification, formation or maintenance of anisotropic intracellular organization or cell growth patterns.
Identifier: GO:0007163
Parent terms: is a cellular process
Child terms with annotated genes: establishment or maintenance of polarity of embryonic epithelium (3); establishment or maintenance of polarity of follicular epithelium (1); establishment of cell polarity (152); maintenance of cell polarity (14); establishment or maintenance of cytoskeleton polarity (9); establishment or maintenance of neuroblast polarity (3); establishment or maintenance of bipolar cell polarity (49); establishment or maintenance of monopolar cell polarity (27); establishment or maintenance of cell polarity regulating cell shape (4)
